# PMC3049118__F3

Organism: Homo sapiens
Source: Harmonizome dataset PFOCR Pathway Figure Associations 2024
Set type: pathway
Association: protein-pathway associations extracted from figures in published literature
Measurement: association by literature curation

Endocrine system development and function genes increase in the spleen of CVB3 infected males at 12 h pi (Pathway Figure Optical Character Recognition, )

Genes (16):
- AR (androgen receptor)
- BIRC5 (baculoviral IAP repeat containing 5)
- CHEK1 (checkpoint kinase 1)
- DNAJA4 (DnaJ heat shock protein family (Hsp40) member A4)
- DNAJB4 (DnaJ heat shock protein family (Hsp40) member B4)
- FKBP4 (FKBP prolyl isomerase 4)
- HTRA2 (HtrA serine peptidase 2)
- KLF12 (KLF transcription factor 12)
- MSR1 (macrophage scavenger receptor 1)
- PLS3 (plastin 3)
- SEC14L2 (SEC14 like lipid binding 2)
- SPARCL1 (SPARC like 1)
- STK11 (serine/threonine kinase 11)
- TCF7L2 (transcription factor 7 like 2)
- WNT2 (Wnt family member 2)
- XRCC6 (X-ray repair cross complementing 6)

Study: PMC3049118
Link: https://pfocr.wikipathways.org/figures/PMC3049118__F3.html
